# Golgi lumen

Organism: Xenopus tropicalis
Source: Gene Ontology annotations
Aspect: cellular component
Evidence codes: IEA electronic annotation

The volume enclosed by the membranes of any cisterna or subcompartment of the Golgi apparatus, including the cis- and trans-Golgi networks.

Genes annotated directly: located in, IEA (6):
- abcc12 (ATP binding cassette subfamily C member 12)
- abcc5 (ATP binding cassette subfamily C member 5)
- hs3st1 (heparan sulfate-glucosamine 3-sulfotransferase 1)
- hs3st1l (heparan sulfate-glucosamine 3-sulfotransferase 1 like)
- hspg2 (heparan sulfate proteoglycan 2)
- sdf4 (stromal cell derived factor 4)

Identifier: GO:0005796
Synonyms: Golgi apparatus lumen
Parent terms: is a intracellular organelle lumen; part of Golgi apparatus
